# protein tyrosine phosphatase activator activity

Organism: Drosophila melanogaster
Source: Gene Ontology annotations
Aspect: molecular function
Evidence codes: IBA biological aspect of ancestor

Binds to and increases the activity of a phosphotyrosine phosphatase, an enzyme which catalyzes of the removal of a phosphate group from a tyrosyl phenolic group of a protein.

Genes annotated directly (3):
- CG2104 (uncharacterized protein): enables, IBA
- CG8509 (uncharacterized protein): enables, IBA
- Ptpa (Phosphotyrosyl phosphatase activator): enables, IBA

Identifier: GO:0008160
Parent terms: is a protein phosphatase activator activity
